Organism: Homo sapiens
Source: Harmonizome dataset HMDB Metabolites of Enzymes
Set type: metabolite
Association: protein-metabolite associations by manual literature curation
Measurement: association by literature curation

Genes (34):
APOA1, APOA4, APOA5, APOB, APOC3, APOE, CD36, CEL, CES1, CETP, CPT1A, CPT1B, CPT2, DGAT1, DGAT2, LIPA, LIPC, LIPE, LIPF, LIPG, LPL, MGLL, MOGAT1, MOGAT2, MOGAT3,
MTTP, P4HB, PLB1, PNLIP, PNLIPRP1, PNLIPRP2, PNPLA3, PNPLA4, SLC27A1

Gene set: TG(22:1(13Z)/22:2(13Z,16Z)/20:4(5Z,8Z,11Z,14Z))
Link: http://www.hmdb.ca/metabolites/HMDB51754
